Organism: Homo sapiens
Source: miEAA, GO Annotations indirect mature

microRNAs (307):
hsa-miR-4687-5p, hsa-miR-1247-3p, hsa-miR-23c, hsa-miR-4774-3p, hsa-miR-6811-3p, hsa-miR-153-5p, hsa-miR-4729, hsa-miR-186-5p, hsa-miR-148a-3p, hsa-let-7i-5p, hsa-miR-4722-3p, hsa-miR-6883-5p, hsa-miR-548d-5p, hsa-miR-3129-3p, hsa-miR-4290, hsa-miR-5011-5p, hsa-miR-214-5p, hsa-miR-33a-3p, hsa-miR-6133, hsa-miR-8062, hsa-miR-548as-5p, hsa-miR-4465, hsa-miR-4683, hsa-miR-3663-5p, hsa-miR-4704-5p,
hsa-miR-483-3p, hsa-miR-6801-5p, hsa-miR-6860, hsa-miR-6512-3p, hsa-miR-15a-3p, hsa-miR-2392, hsa-miR-548h-5p, hsa-miR-183-5p, hsa-miR-92a-3p, hsa-miR-6797-5p, hsa-miR-4284, hsa-miR-6826-3p, hsa-miR-6715b-3p, hsa-miR-1277-5p, hsa-miR-8485, hsa-miR-3672, hsa-miR-149-3p, hsa-miR-499a-3p, hsa-miR-423-3p, hsa-let-7g-5p, hsa-miR-4717-3p, hsa-miR-1264, hsa-miR-373-3p, hsa-miR-769-5p, hsa-miR-1297,
hsa-miR-4446-5p, hsa-miR-646, hsa-miR-3942-3p, hsa-miR-3609, hsa-miR-192-5p, hsa-miR-302b-5p, hsa-miR-4477b, hsa-miR-190a-3p, hsa-miR-561-3p, hsa-miR-6727-3p, hsa-miR-513a-3p, hsa-miR-10a-5p, hsa-miR-6864-3p, hsa-miR-155-3p, hsa-miR-421, hsa-miR-548n, hsa-miR-1-3p, hsa-miR-1976, hsa-miR-3144-3p, hsa-miR-379-5p, hsa-miR-519a-3p, hsa-miR-4325, hsa-let-7a-5p, hsa-miR-6734-3p, hsa-miR-3155a,
hsa-miR-6847-3p, hsa-miR-3187-3p, hsa-miR-3127-3p, hsa-miR-9-5p, hsa-miR-19a-3p, hsa-miR-6756-3p, hsa-miR-545-5p, hsa-miR-548ah-5p, hsa-miR-875-5p, hsa-miR-548c-5p, hsa-miR-21-5p, hsa-miR-661, hsa-miR-548ak, hsa-miR-191-3p, hsa-miR-9500, hsa-miR-7977, hsa-miR-92b-3p, hsa-miR-548o-5p, hsa-miR-4725-5p, hsa-miR-6797-3p, hsa-miR-6760-5p, hsa-let-7e-5p, hsa-miR-1-5p, hsa-miR-6076, hsa-miR-8054,
hsa-miR-519c-3p, hsa-miR-128-3p, hsa-miR-6849-3p, hsa-miR-3926, hsa-miR-376a-2-5p, hsa-miR-6130, hsa-miR-485-5p, hsa-miR-2054, hsa-miR-548au-5p, hsa-miR-6720-5p, hsa-miR-96-5p, hsa-miR-6780b-5p, hsa-miR-4306, hsa-miR-196b-5p, hsa-miR-548j-5p, hsa-miR-222-3p, hsa-miR-526b-3p, hsa-miR-335-5p, hsa-miR-548am-5p, hsa-miR-1252-5p, hsa-miR-670-3p, hsa-miR-3155b, hsa-miR-3927-3p, hsa-miR-218-5p, hsa-miR-98-5p,
hsa-miR-4510, hsa-miR-296-3p, hsa-miR-548w, hsa-miR-3190-5p, hsa-miR-557, hsa-miR-19b-3p, hsa-miR-6782-3p, hsa-miR-615-3p, hsa-miR-369-3p, hsa-miR-548a-5p, hsa-miR-129-5p, hsa-let-7b-5p, hsa-miR-221-3p, hsa-miR-3146, hsa-miR-521, hsa-miR-146a-5p, hsa-miR-6715a-3p, hsa-miR-548aq-5p, hsa-miR-454-5p, hsa-miR-548au-3p, hsa-miR-1285-3p, hsa-miR-548ar-5p, hsa-miR-3529-5p, hsa-miR-3163, hsa-miR-6129,
hsa-miR-6508-5p, hsa-miR-193b-3p, hsa-miR-6783-5p, hsa-miR-889-3p, hsa-miR-1249-3p, hsa-miR-4458, hsa-miR-6837-3p, hsa-miR-4314, hsa-miR-3667-5p, hsa-miR-6847-5p, hsa-miR-4668-5p, hsa-miR-4500, hsa-miR-26b-5p, hsa-miR-374a-5p, hsa-miR-4257, hsa-miR-6793-3p, hsa-miR-454-3p, hsa-miR-4739, hsa-miR-23b-3p, hsa-miR-377-5p, hsa-miR-7-5p, hsa-miR-26a-5p, hsa-miR-548l, hsa-miR-548ad-5p, hsa-miR-32-5p,
hsa-miR-3185, hsa-miR-4279, hsa-miR-1244, hsa-miR-3606-3p, hsa-miR-5189-5p, hsa-let-7c-5p, hsa-miR-4644, hsa-miR-6726-3p, hsa-miR-6856-5p, hsa-miR-6861-5p, hsa-miR-5692c, hsa-miR-1299, hsa-miR-93-5p, hsa-miR-3613-3p, hsa-miR-5585-3p, hsa-miR-6785-5p, hsa-miR-20a-5p, hsa-miR-513c-3p, hsa-miR-516b-5p, hsa-let-7f-5p, hsa-miR-770-5p, hsa-miR-1321, hsa-miR-612, hsa-miR-130b-3p, hsa-miR-361-5p,
hsa-let-7d-5p, hsa-miR-3929, hsa-miR-4433a-3p, hsa-miR-130a-5p, hsa-miR-4778-5p, hsa-miR-6884-5p, hsa-miR-24-3p, hsa-miR-8067, hsa-miR-4478, hsa-miR-25-3p, hsa-miR-5585-5p, hsa-miR-4764-3p, hsa-miR-651-3p, hsa-miR-5583-5p, hsa-miR-4252, hsa-miR-17-5p, hsa-miR-935, hsa-miR-29c-3p, hsa-miR-548ab, hsa-miR-499b-3p, hsa-miR-541-5p, hsa-miR-548y, hsa-miR-507, hsa-miR-5706, hsa-miR-4294,
hsa-miR-4271, hsa-miR-548bb-5p, hsa-miR-548ay-5p, hsa-miR-620, hsa-miR-548k, hsa-miR-215-5p, hsa-miR-363-3p, hsa-miR-484, hsa-miR-4716-3p, hsa-miR-20b-5p, hsa-miR-5003-3p, hsa-miR-29a-3p, hsa-miR-621, hsa-miR-939-3p, hsa-miR-6131, hsa-miR-6513-3p, hsa-miR-4796-3p, hsa-miR-205-3p, hsa-miR-6731-5p, hsa-miR-8085, hsa-miR-202-3p, hsa-miR-302d-5p, hsa-miR-519d-3p, hsa-miR-301b-3p, hsa-miR-559,
hsa-miR-548av-5p, hsa-miR-371a-5p, hsa-miR-6127, hsa-miR-124-3p, hsa-miR-4720-3p, hsa-miR-4756-5p, hsa-miR-377-3p, hsa-miR-877-3p, hsa-miR-23a-3p, hsa-miR-1279, hsa-miR-4529-5p, hsa-miR-4728-5p, hsa-miR-3187-5p, hsa-miR-3667-3p, hsa-miR-16-5p, hsa-miR-744-5p, hsa-miR-5692b, hsa-miR-320a-3p, hsa-miR-93-3p, hsa-miR-6776-5p, hsa-miR-410-3p, hsa-miR-630, hsa-miR-4782-5p, hsa-miR-4725-3p, hsa-miR-6794-3p,
hsa-miR-6831-5p, hsa-miR-1249-5p, hsa-miR-766-3p, hsa-miR-519b-3p, hsa-miR-548b-5p, hsa-miR-4451, hsa-miR-409-3p, hsa-miR-3679-3p, hsa-miR-185-5p, hsa-miR-3152-5p, hsa-miR-106a-5p, hsa-miR-374b-5p, hsa-miR-548ap-5p, hsa-miR-7703, hsa-miR-367-3p, hsa-miR-548s, hsa-miR-10b-5p, hsa-miR-383-3p, hsa-miR-1238-3p, hsa-miR-5587-5p, hsa-miR-5681a, hsa-miR-1270, hsa-miR-155-5p, hsa-miR-548i, hsa-miR-106b-5p,
hsa-miR-6758-5p, hsa-miR-6747-3p, hsa-miR-6514-3p, hsa-miR-504-5p, hsa-miR-548ae-5p, hsa-miR-6778-3p, hsa-miR-8055

microRNA set: poly(A)-specific ribonuclease activity (GO:0004535)
